HuGE Navigator Gene-Phenotype Associations
Organism: Homo sapiens
Source: Harmonizome
Gene-phenotype associations extracted from published GWAS by automated text-mining

GPR143, MC1R, OCA2, TYR (Albinism, Ocular)
OCA2, SLC38A8 (Albinism; An abnormal reduction in the amount of pigmentation (reduced or absent) of skin, hair and eye (iris and retina). (Human Phenotype Ontology, HP_0001022))
KCNE3, KCNJ2 (Paralysis, Hyperkalemic Periodic)
CFTR, EPDR1, ID3, PAH, SART1, XRCC6 (Male Urogenital Diseases)
IL10, MTHFR (Hypoxia, Brain)
F2, F5, MTHFR, SERPINE1 (Leg Ulcer)
APOE, CHRNA7, GSTP1, GSTZ1, NOS3, PRKN (Sensation Disorders)
APOE, CYP2D6, SLC6A4, TPH1 (Psychomotor Agitation)
ALAD, APOE (Lead Poisoning, Nervous System, Adult)
IL1RN, MEFV, NLRP3, NOD2, TLR7, TNFRSF1A (Hereditary Autoinflammatory Diseases)
ACE, ADRB2, NOS3 (Acidosis; Abnormal acid accumulation or depletion of base. (Human Phenotype Ontology, HP_0001941))
CYP11A1 (Genital Neoplasms, Male)
MT-ND5, MT-TL1, SURF1 (Leigh Disease; A mitochondrial metabolism disease characterized by progressive loss of mental and movement abilities. Symptoms usually begin between ages of three months and two years and include loss of appetite, vomiting, irritability and seizure activity. (Human Disease Ontology, DOID_3652))
IFNG, IFNL3, IFNL4, IL10, TNF, VDR (Hepatitis D, Chronic)
STX17 (Facial Neoplasms)
LEPR (Liver Neoplasms, Experimental)
AR, ATN1, ATXN1, ATXN2, ATXN3, CACNA1A (Myoclonic Epilepsies, Progressive)
HLA-A, HLA-B, HLA-DQB1, HLA-DRB1 (Tuberculosis, Osteoarticular)
NOS3 (Orthostatic Intolerance)
DUX4 (Muscular Dystrophy, Facioscapulohumeral)
CNBP (Myotonic Disorders)
ALDOB (Fructose Intolerance)
COMT, PRODH, TBX1 (22q11 Deletion Syndrome; A chromosomal disease that has_material_basis_in deletion polymorphisms at chromosome location 22q11 and is characterized by variable developmental problems and schizoid features. (Human Disease Ontology, DOID_12583))
DRD3, SLC6A4 (Compulsive Personality Disorder)
NBN, TP53 (Nijmegen Breakage Syndrome; OMIM mapping confirmed by DO. [SN]. (Human Disease Ontology, DOID_7400))
KRAS (Cystadenoma, Mucinous)
CD14 (Nasal Obstruction; Reduced ability to pass air through the nasal cavity often leading to mouth breathing. (Human Phenotype Ontology, HP_0001742))
ABO, ACKR1, G6PD, SLC4A1 (Elliptocytosis, Hereditary)
COL4A1, TSC1, TSC2, TUBB2B (Malformations of Cortical Development)
PSMB8, PSMB9 (Tuberculosis, Gastrointestinal)
